Organism: Homo sapiens
Source: Harmonizome dataset Pathway Commons Protein-Protein Interactions
Set type: interacting protein
Association: protein-protein associations from low-throughput or high-throughput protein-protein interaction data
Measurement: association by data aggregation

Genes (17):
- EZR (ezrin)
- EMCN (endomucin)
- CFH (complement factor H)
- PODXL2 (podocalyxin like 2)
- GRB2 (growth factor receptor bound protein 2)
- MUC7 (mucin 7, secreted)
- PRKCI (protein kinase C iota)
- PODXL (podocalyxin like)
- UBC (ubiquitin C)
- SELPLG (selectin P ligand)
- SELE (selectin E)
- MSN (moesin)
- PRKG1 (protein kinase cGMP-dependent 1)
- PRKCQ (protein kinase C theta)
- CD4 (CD4 molecule)
- PRKCA (protein kinase C alpha)
- VCAN (versican)

Gene list: SELL
selectin L. This gene encodes a cell surface adhesion molecule that belongs to a family of adhesion/homing receptors. The encoded protein contains a C-type lectin-like domain, a calcium-binding epidermal growth factor-like domain, and two short complement-like repeats. The gene product is required for binding and subsequent rolling of leucocytes on endothelial cells, facilitating their migration into secondary lymphoid organs and inflammation sites. Single-nucleotide polymorphisms in this gene have been associated with various diseases including immunoglobulin A nephropathy. Alternatively spliced transcript variants have been found for this gene. [provided by RefSeq, Oct 2009] (NCBI Entrez Gene Database, 6402)
Link: http://www.ncbi.nlm.nih.gov/gene/6402
